# AADN04003518.1

Organism: Gallus gallus
Source: miEAA, miRBase Chromosomes mature

microRNAs (2):
- gga-miR-7480-5p
- gga-miR-7480-3p
